Broad bean wilt virus 2: curated Gene Ontology annotations
Source: UniProt-GOA
Evidence codes: EXP inferred from experiment; ISS sequence or structural similarity

host cell endoplasmic reticulum (cellular component, GO:0044165)
- Q9WNW0 (RNA1 polyprotein): located in, ISS
- Q9Q2Q3 (RNA2 polyprotein): located in, EXP PMID:19463725

host cell membrane (cellular component, GO:0033644)
- Q9WNW0: located in, ISS
